Regulator: Ilf3 (interleukin enhancer binding factor 3)
Species: Mus musculus
Database: RegNetwork

Targets (6):
- Acrv1 (acrosomal vesicle protein 1)
- Cdk9 (cyclin dependent kinase 9)
- Ilf2 (interleukin enhancer binding factor 2)
- Pou5f1 (POU domain, class 5, transcription factor 1)
- Prmt1 (protein arginine N-methyltransferase 1)
- Xpo5 (exportin 5)
